Organism: Saccharomyces cerevisiae S288C
Source: Alliance of Genome Resources disease annotations
Evidence codes: IEA electronic annotation

Associated genes (1):
- ERG5 (C-22 sterol desaturase): marker via orthology, IEA based on CYP26A1 (Hsa)

Disease: actinic keratosis
White or pink lesions on the arms, hands, face, or scalp that arise from sun-induced DNA DAMAGE to KERATINOCYTES in exposed areas. They are considered precursor lesions to superficial SQUAMOUS CELL CARCINOMA.
Identifier: DOID:8866
Synonyms: actinic (solar) keratosis; actinic keratoses; senile hyperkeratosis; SK - solar keratosis; solar keratosis
Parent terms: is a pre-malignant neoplasm; is a keratosis
